Organism: Mus musculus
Source: Gene Ontology annotations
Aspect: biological process
Evidence codes: IEA electronic annotation; ISO sequence orthology

Genes annotated directly (1):
- Ccdc40 (coiled-coil domain containing 40): involved in, ISO

Genes annotated directly: involved in, IEA; ISO (4):
- Ccdc39 (coiled-coil domain containing 39)
- Dnaaf1 (dynein, axonemal assembly factor 1)
- Nphp3 (nephronophthisis 3 (adolescent))
- Zic3 (zinc finger protein of the cerebellum 3)

GO term: determination of pancreatic left/right asymmetry
Determination of the asymmetric location of the pancreas with respect to the left and right halves of the organism.
Identifier: GO:0035469
Parent terms: is a determination of left/right symmetry; part of pancreas development
